Organism: Homo sapiens
Source: miEAA, NPInter mature

microRNAs (3):
- hsa-miR-216a-3p
- hsa-miR-582-3p
- hsa-miR-296-3p

microRNA set: NONHSAG011424
